microRNA set: HCCS
Species: Homo sapiens
Database: miEAA, NPInter mature

microRNAs (24):
- hsa-miR-1246
- hsa-miR-1252-5p
- hsa-miR-125b-2-3p
- hsa-miR-148a-3p
- hsa-miR-148b-3p
- hsa-miR-150-3p
- hsa-miR-151a-3p
- hsa-miR-152-3p
- hsa-miR-153-3p
- hsa-miR-21-3p
- hsa-miR-219a-1-3p
- hsa-miR-2276-3p
- hsa-miR-3148
- hsa-miR-4314
- hsa-miR-451a
- hsa-miR-495-3p
- hsa-miR-516a-3p
- hsa-miR-516b-3p
- hsa-miR-548c-3p
- hsa-miR-548n
- hsa-miR-548t-5p
- hsa-miR-561-3p
- hsa-miR-570-3p
- hsa-miR-595
